Disease: physical disorder
Species: Danio rerio
Database: Alliance of Genome Resources disease annotations
Description: A disease that has material basis in a genetic abnormality, error with embryonic development, infection or compromised intrauterine environment.
Identifier: DOID:0080015
Synonyms: congenital disorder
Parent terms: is a disease
Child terms with annotated genes: congenital hypothyroidism (44); congenital stationary night blindness (24); visceral heterotaxy (47); congenital adrenal insufficiency (2); congenital muscular dystrophy (36); orofacial cleft (85); congenital generalized lipodystrophy (10); severe congenital neutropenia (18); primary congenital glaucoma (7); congenital bile acid synthesis defect (5); congenital adrenal hyperplasia (14); spondyloepiphyseal dysplasia with congenital joint dislocations (2); renal-hepatic-pancreatic dysplasia (2); omphalocele (2); agnathia-otocephaly complex (4); congenital stromal corneal dystrophy (1); lethal congenital contracture syndrome (19); congenital chylothorax (2); congenital hereditary endothelial dystrophy of cornea (1); autosomal recessive congenital ichthyosis (29); congenital central hypoventilation syndrome (8); T-cell immunodeficiency, congenital alopecia, and nail dystrophy (1); congenital diarrhea (25); immune dysregulation, neurodevelopmental defects, and colitis (1); neural tube defect (63); Compton-North congenital myopathy (2); congenital myopathy 4A (2); congenital fibrosis of the extraocular muscles (11); bladder exstrophy-epispadias-cloacal exstrophy complex (1); cleft palate-lateral synechia syndrome (1); multiple congenital anomalies-hypotonia-seizures syndrome (4); nonsyndromic congenital nail disorder (5); caudal regression syndrome (2); autosomal dominant congenital deafness with onychodystrophy (2); arthrogryposis multiplex congenita (80); lethal congenital glycogen storage disease of heart (4); congenital amegakaryocytic thrombocytopenia (2); developmental and epileptic encephalopathy 117 (2); congenital hypotrichosis with juvenile macular dystrophy (3); congenital mirror movement disorder (6); palmoplantar keratoderma and congenital alopecia 1 (2); congenital leptin deficiency (2); epidermolysis bullosa with congenital localized absence of skin and deformity of nails (1); large congenital melanocytic nevus (3); congenital contractural arachnodactyly (2); congenital sucrase-isomaltase deficiency (1); congenital lactase deficiency (1); cryptophthalmia (6); congenital bilateral absence of vas deferens (2); MLS syndrome (5); severe congenital encephalopathy due to MECP2 mutation (1); congenital megabladder (1); blepharophimosis (7); Klippel-Feil syndrome (4); imperforate anus (20); hypospadias (28); gastroschisis (8); polydactyly (43); congenital toxoplasmosis (4); congenital hypoplastic anemia (83)
Further genes annotated only to more specific terms: 1696
Evidence codes: IEA electronic annotation

Associated genes (4):
- bhlha9 (basic helix-loop-helix family, member a9): implicated via orthology, IEA based on BHLHA9 (Hsa)
- bmp4 (bone morphogenetic protein 4): implicated via orthology, IEA based on Bmp4 (Mmu)
- fgfr1a (fibroblast growth factor receptor 1a): implicated via orthology, IEA based on FGFR1 (Hsa)
- fgfr1b (fibroblast growth factor receptor 1b): implicated via orthology, IEA based on FGFR1 (Hsa)
